# sporotrichosis

Organism: Saccharomyces cerevisiae S288C
Source: Alliance of Genome Resources disease annotations
Evidence codes: IEA electronic annotation

A primary systemic mycosis that results in a systemic fungal infection, has material basis in Sporothrix schenckii in animals and humans and results in formation of red papule at the site of inoculation.

Associated genes (1):
- AAH1 (adenine deaminase): marker via orthology, IEA based on Ada (Rno)

Identifier: DOID:14484
Synonyms: sporotrichoses
Parent terms: is a primary systemic mycosis; is a dermatomycosis
